Relations of Homo sapiens ZNF395 in MSigDB transcription factor motif sets, through Pathway Commons

ZNF395 has its expression controlled by FOXA1; FOXO4; KAT2B; MAZ; PGR; TCF3; ZEB1.